# cellular protein modification process (GO:0006464)

Organism: Drosophila melanogaster
Source: FlyEnrichr library GO Biological Process GeneRIF
Set type: genes linked to the term through PubMed papers that mention both

Genes (18):
- Cul2 (Cullin 2)
- Usp8 (Ubiquitin specific protease 8)
- gro (groucho)
- Duba (Deubiquitinating enzyme A)
- smo (smoothened)
- Jabba (jabba)
- tor (torso)
- Cdk5 (Cyclin-dependent kinase 5)
- hyd (hyperplastic discs)
- t (tan)
- Cul3 (Cullin 3)
- Parp1 (Poly-(ADP-ribose) polymerase 1)
- SAK (Sak kinase)
- ana2 (anastral spindle 2)
- sturkopf (sturkopf)
- dpp (decapentaplegic)
- gcl (germ cell-less)
- Usp5 (Ubiquitin specific protease 5)
